Oral squamous cell carcinoma
Homo sapiens, Enrichr library Rare Diseases AutoRIF Gene Lists

Set type: genes associated with a disease
Resource: https://amp.pharm.mssm.edu/geneshot/

Genes (100):
BAD, ZEB1, EGF, CD34, MYC, CCNB1, TGFB1, CDK2, ATM, PRC1, NANOG, MMP2, CDKN1A, ARC, APC, FOS, POR, HGF, GP5, TNF, CXCR4, SP1, GAN, MTOR, TCF3,
MMP1, VEGFC, CTNNB1, GAL, CD4, KIT, CDK4, STAT3, PDPN, NODAL, RHO, EZH2, BRAF, CD44, TP53, AHR, CD68, CDKN1B, MKI67, TLR4, BMI1, CA9, CDKN2A, TLE5, BIRC5,
SRC, REN, CAD, HP, MVD, EPCAM, TERT, ANG, IL10, SNAI1, BAX, SRI, PTGS2, PTEN, CRP, PCNA, RHOA, CDH1, SOX2, PDCD1, CD274, HIF1A, EGFR, TGFBR1, ACTA2,
POU5F1, PIK3CA, NOTCH1, CCND1, FAS, RELA, CCK, MDM2, CDK6, BCL2, VEGFA, CASP8, HRAS, MSC, SLN, TWIST1, FOXP3, KY, CASP3, CD163, ERBB2, CHIA, SMAD4, IL6, MMP9
